# GMPPB-related limb-girdle muscular dystrophy R19

Organism: Homo sapiens
Source: Orphanet rare diseases and associated genes

A form of limb-girdle muscular dystrophy, that can present from birth to early childhood, characterized by hypotonia, microcephaly, mild proximal muscle weakness (leading to delayed walking and difficulty climbing stairs), mild intellectual disability and epilepsy. Additional manifestations reported in some patients include cataracts, nystagmus, cardiomyopathy, and respiratory insufficiency.

Associated genes (1):
- GMPPB (GDP-mannose pyrophosphorylase B): disease-causing germline mutation(s), PMID:23768512

Identifier: ORPHA:363623
Parent terms: is a Disorder of O-mannosylglycan synthesis; is a Congenital disorder of glycosylation with neurological involvement; is a Autosomal recessive limb-girdle muscular dystrophy; is a Rare syndromic intellectual disability without multiple congenital anomalies/dysmorphic syndrome
